Organism: Homo sapiens
Source: Enrichr library DisGeNET
Set type: genes associated with a disease
Resource: https://www.disgenet.org

Genes (29):
- CDKN2A (cyclin dependent kinase inhibitor 2A)
- CDKN2B (cyclin dependent kinase inhibitor 2B)
- CDKN2C (cyclin dependent kinase inhibitor 2C)
- CYP2B6 (cytochrome P450 family 2 subfamily B member 6)
- EGFR (epidermal growth factor receptor)
- ERBB3 (erb-b2 receptor tyrosine kinase 3)
- FOXO1 (forkhead box O1)
- GPT (glutamic--pyruvic transaminase)
- GSTK1 (glutathione S-transferase kappa 1)
- HMGA2 (high mobility group AT-hook 2)
- HPGDS (hematopoietic prostaglandin D synthase)
- IGFBP2 (insulin like growth factor binding protein 2)
- MDM2 (MDM2 proto-oncogene)
- MDM4 (MDM4 regulator of p53)
- MGMT (O-6-methylguanine-DNA methyltransferase)
- MYOD1 (myogenic differentiation 1)
- MYOG (myogenin)
- NANOS1 (nanos C2HC-type zinc finger 1)
- NCAM1 (neural cell adhesion molecule 1)
- NOS1 (nitric oxide synthase 1)
- PAX3 (paired box 3)
- PAX7 (paired box 7)
- RB1 (RB transcriptional corepressor 1)
- RHD (Rh blood group D antigen)
- SEMA6A (semaphorin 6A)
- SLCO6A1 (solute carrier organic anion transporter family member 6A1)
- ST8SIA2 (ST8 alpha-N-acetyl-neuraminide alpha-2,8-sialyltransferase 2)
- ST8SIA4 (ST8 alpha-N-acetyl-neuraminide alpha-2,8-sialyltransferase 4)
- TP53 (tumor protein p53)

Gene list: Childhood Rhabdomyosarcoma
